# GO0010824 regulation of centrosome duplication

Organism: Homo sapiens
Source: miEAA, miRWalk GO mature

microRNAs (13):
hsa-miR-1236-3p, hsa-miR-125a-5p, hsa-miR-155-5p, hsa-miR-16-5p, hsa-miR-17-3p, hsa-miR-192-5p, hsa-miR-193b-3p, hsa-miR-21-5p, hsa-miR-215-5p, hsa-miR-23b-3p, hsa-miR-26b-5p, hsa-miR-30a-5p, hsa-miR-92a-3p
